Organism: Homo sapiens
Source: Harmonizome dataset DisGeNET Gene-Disease Associations
Set type: disease
Association: gene-disease associations curated from genetic association studies
Measurement: genetic association by data aggregation from genome-wide association and other genetic association studies

Genes (179):
IL17A, KEAP1, TNFRSF1B, MAP2K1, FHL2, NEXN, TCF4, DMD, KRT2, SRY, KRAS, EVPL, TNNT2, MYBPC3, CRYAB, ANKRD1, RIPK4, TRAPPC11, CTSC, DSP, GJB4, NEBL, PIK3CA, TP63, CAP2,
IL22, DSC2, IL23A, TNXB, CD28, PTEN, ALOXE3, SASH1, VPS33B, PIK3CG, KRT5, DSG2, LAMC2, RARA, KRT9, HPGD, SEC23B, BRAF, DKC1, MCOLN1, SCN5A, AREG, RSPO1, AQP5, PLN,
FECH, COL17A1, RARG, COL14A1, TAF1A, KRT15, GABPA, ADAM17, TXNRD2, SLCO2A1, SRD5A3, VCL, KRT6B, RTEL1, TNNI3, PERP, PIK3CD, KRT83, CTC1, SERPINB7, GJA1, PEPD, TERT, PNPLA1, KDSR,
TINF2, LEMD3, EGFR, PSEN2, TRPM4, CARD14, MAP2K7, KLLN, ATP2A2, ACTN2, GJB6, POMP, VDR, PSEN1, CAST, SDHB, TPM1, RBM20, ALOX12B, TNNC1, DSC3, NLRP1, FKTN, CSTA, TTN,
SGCD, MYPN, SMARCAD1, ACTC1, ADAM23, KRT16, IL1B, TCAP, LAMA4, SDHC, AAGAB, CTLA4, WRAP53, TGM1, TAFAZZIN, SLURP1, PIK3CB, KRT10, TAT, KRT17, ABCC9, PIGO, KRT6C, PPCS, CYGB,
GJB2, KLKB1, LAMB3, RAF1, SACK1G, DES, LDB3, ITGB4, USB1, TRPV3, NOP10, PARN, DCPS, JUP, ENPP1, WNT10A, KRT1, KRT6A, MYH7, GJB3, LAMA3, KRT14, BAG3, KANK2, LORICRIN,
MYH6, NIPAL4, SDHA, CSRP3, MAP2K2, SDHD, PKP1, FGFR2, PRDM16, ABCA12, MBTPS2, RECQL4, DOLK, CERS3, DSG1, NFE2L2, AAAS, CXCL2, GATAD1, NHP2, AKT1, FERMT1, SNAP29, MPZ, RHBDF2,
KLHL24, GMPPA, TMPO, FLNA

Set: Keratoderma
Link: https://www.disgenet.org/browser/0/1/0/C1275100
